GO term: thyrotropin-releasing hormone activity
Species: Danio rerio
Database: Gene Ontology annotations
Description: The action characteristic of thyrotropin-releasing hormone (TRH), a hormone released by the mammalian hypothalamus into the hypophyseal-portal circulation in response to neural and/or chemical stimuli. Upon receptor binding, TRH increases the secretion of thyroid-stimulating hormone by the anterior pituitary.
Identifier: GO:0008437
Synonyms: thyrotropin releasing hormone activity; TRH activity
Parent terms: is a hormone activity
Aspect: molecular function
Evidence codes: IBA biological aspect of ancestor; IEA electronic annotation

Genes annotated directly (1):
- trh (thyrotropin-releasing hormone): enables, IEA; IBA
